GO term: PcG protein complex
Species: Sus scrofa
Database: Gene Ontology annotations
Description: A chromatin-associated multiprotein complex containing Polycomb Group proteins. In Drosophila, Polycomb group proteins are involved in the long-term maintenance of gene repression, and PcG protein complexes associate with Polycomb group response elements (PREs) in target genes to regulate higher-order chromatin structure.
Identifier: GO:0031519
Synonyms: Polycomb Group protein complex
Parent terms: is a nuclear protein-containing complex
Child terms with annotated genes: ESC/E(Z) complex (14); PRC1 complex (15); PR-DUB complex (2)
Aspect: cellular component
Evidence codes: IBA biological aspect of ancestor; IEA electronic annotation; ISS sequence or structural similarity

Genes annotated directly (5):
- RING1 (ring finger protein 1): part of, IBA; IEA
- LY6G5B (lymphocyte antigen 6 family member G5B): colocalizes with, ISS
- A0A4X1U5U3: part of, IBA
- CBX7 (chromobox 7): part of, IBA; IEA
- ZNF662 (zinc finger protein 662): part of, IBA

Genes annotated directly: part of, IEA (13):
CBX4, PCGF5, PCGF1, CBX6, SKP1, CBX2, PCGF2, PCGF3, SUZ12, A0A8W4FAJ6, PCGF6, PHC2, SCML2

Further genes annotated to more specific terms (18):
- PHF19 (PHD finger protein 19)
- RBBP7 (RB binding protein 7, chromatin remodeling factor)
- PHF1 (PHD finger protein 1)
- HDAC2 (histone deacetylase 2)
- EED (embryonic ectoderm development)
- MTF2 (metal response element binding transcription factor 2)
- EZH1 (enhancer of zeste 1 polycomb repressive complex 2 subunit)
- EZH2 (enhancer of zeste 2 polycomb repressive complex 2 subunit)
- EPOP (elongin BC and polycomb repressive complex 2 associated protein)
- AEBP2 (AE binding protein 2)
- JARID2 (jumonji and AT-rich interaction domain containing 2)
- RBBP4 (RB binding protein 4, chromatin remodeling factor)
- SAMD7 (sterile alpha motif domain containing 7)
- BMI1 (BMI1 proto-oncogene, polycomb ring finger)
- RNF2 (ring finger protein 2)
- DNMT3L (DNA methyltransferase 3 like)
- ASXL3 (ASXL transcriptional regulator 3)
- ASXL2 (ASXL transcriptional regulator 2)
